# response to UV (GO:0009411)

Organism: Danio rerio
Source: FishEnrichr library GO Biological Process 2018
Set type: genes annotated to a Gene Ontology biological process

Genes (20):
- aurkb (aurora kinase B)
- brca2 (BRCA2 DNA repair associated)
- cops9 (COP9 signalosome subunit 9)
- ddb2 (damage specific DNA binding protein 2)
- dtl (denticleless E3 ubiquitin protein ligase adapter)
- ercc2 (ERCC excision repair 2, TFIIH core complex helicase subunit)
- ercc3 (ERCC excision repair 3, TFIIH core complex helicase subunit)
- mapk14a (mitogen-activated protein kinase 14a)
- mapk14b (mitogen-activated protein kinase 14b)
- mettl3 (methyltransferase like 3)
- msh2 (mutS homolog 2 (E. coli))
- msh6 (mutS homolog 6 (E. coli))
- per2 (period circadian clock 2)
- perp (p53 apoptosis effector related to pmp22)
- primpol (primase and polymerase (DNA-directed))
- rad18 (RAD18 E3 ubiquitin protein ligase)
- tp53 (tumor protein p53)
- tyr (tyrosinase)
- uvssa (UV-stimulated scaffold protein A)
- wrn (WRN RecQ like helicase)
